early-onset progressive encephalopathy with brain atrophy and spasticity
Mus musculus, Alliance of Genome Resources disease annotations

An autosomal recessive intellectual developmental disorder characterized by microcephaly, global developmental delay, hearing loss, truncal hypotonia, appendicular spasticity, and dystonia and/or myoclonus that has material basis in homozygous or compound heterozygous mutation in the TRAPPC12 gene on chromosome 2p25.

Identifier: DOID:0070745
Synonyms: EARLY-ONSET PROGRESSIVE ENCEPHALOPATHY-HEARING LOSS-PONS HYPOPLASIA-BRAIN ATROPHY SYNDROME; PEBAS; PROGRESSIVE CHILDHOOD ENCEPHALOPATHY; TRAPPC12-related condition
Parent terms: is a autosomal recessive intellectual developmental disorder
Evidence codes: IEA electronic annotation

Associated genes (1):
- Trappc12 (trafficking protein particle complex 12): implicated via orthology, IEA based on TRAPPC12 (Hsa)
